Relations of Homo sapiens C2orf66 in curated interaction databases, through Pathway Commons

C2orf66 interacts with EFCAB2 (BioGRID) [PMID 33961781].